Disease: Infection
Species: Homo sapiens
Database: DisGeNET, curated associations
UMLS: C3714514
Class: Pathologic Function

Associated genes (7):
- MBL2 (mannose binding lectin 2): score 0.40; CTD; 1 papers
- TNF (tumor necrosis factor): score 0.40; CTD; 1 papers
- CRP (C-reactive protein): score 0.35; CTD; 1 papers
- G6PD (glucose-6-phosphate dehydrogenase): score 0.31; GENOMICS_ENGLAND; 1 papers
- POMC (proopiomelanocortin): score 0.31; CTD; 2 papers
- PEPD (peptidase D): score 0.30; CTD; 1 papers
- SAMD9 (sterile alpha motif domain containing 9): score 0.30; CTD; 1 papers
